Organism: Danio rerio
Source: Gene Ontology annotations
Aspect: biological process
Evidence codes: IEA electronic annotation

Genes annotated directly: involved in, IEA (6):
- slc28a1 (solute carrier family 28 member 1)
- slc29a1b (solute carrier family 29 member 1b)
- slc29a2 (solute carrier family 29 member 2)
- slc29a3 (solute carrier family 29 member 3)
- slc29a4a (solute carrier family 29 member 4a)
- slc29a4b (asolute carrier family 29 member 4b)

Further genes annotated to more specific terms (1):
slc25a26

GO term: nucleoside transmembrane transport
The directed movement of nucleoside across a membrane.
Identifier: GO:1901642
Synonyms: nucleoside membrane transport
Parent terms: is a nucleoside transport; is a transmembrane transport
Child terms with annotated genes: purine nucleoside transmembrane transport (1); uridine transmembrane transport (2)
